Transcription factor: ZNF184 (zinc finger protein 184)
Species: Homo sapiens
Database: ChEA3 tissue library, circulatory
Content: genes co-expressed with the factor in samples of this tissue

Co-expressed genes (300):
ZFP1, VPS35, RANBP6, GDI2, ZNF45, RP11-618P13.1, LDAH, INTS13, ST13, PRIMPOL, GNPAT, TMTC4, HACD3, RP11-500M8.7, ZNF260, ZNF214, CCNG1, SMARCAD1, EIF4BP6, ZNF512, BTBD10, TSPAN6, RP11-611O2.3, OBI1, NUDCD1,
BLOC1S5, THAP9, VEPH1, XRCC5, GTF3C3, SNX32, THRAP3, RARS1, SNHG33, UFSP2, SPINK5, ZNF625, CSDE1, RPL7, GPR161, UBA3, CPSF3, ZNF737, RNF34, BCAT1, HS6ST2, ZNF845, DCAF13P3, NRAS, EIF4B,
SLC16A1, TCP1, ZNF286A, ZNF410, CCT5P1, WARS2, PLRG1, TXNDC9, HSF2, PHF6, HDX, SNX6, KIF2A, PHTF1, ANXA2P2, ZNF565, ZNF616, TSN, INTS8, EIF3E, RHOBTB1, AC064850.4, ZMYM1, ZNF816-ZNF321P, SNAP23,
SINHCAF, RTCB, AP000654.5, FBXL13, POLR2B, TRIAP1, EIF2A, RPS6, TM6SF1, PSMD10, RP11-23J9.7, PMS2P4, GNAI3, IPO11, RP11-1415C14.4, NUP54, SNX14, RPSAP54, WDR11, RP11-101E3.5, SLFN12, XPNPEP1, CLNS1A, ZNF195, TSNAX-DISC1,
CTD-2339M3.1, DERA, ABCB7, COX15, CHD8, KRT18P37, ZNF610, DNAAF4, ZNF300, RP11-1415C14.3, ZNF221, ZNF484, ZNF112, SINHCAFP1, CTD-2270N23.1, SLC39A10, PLS3, TBC1D26, C1GALT1C1, RP11-195B21.3, LINC03124, PHF14, CAPZA2, LIPT1, CASP7,
GRM5, ARG2, RP11-560B16.5, SLC6A2, DPH5, VIPAS39, ZNF547, FDPSP8, CTD-2192J16.20, ZNF420, TRMT61B, PDCL, KRT18P7, TP53BP1, RP11-244H3.4, DENND10P1, ORC5, SIRAL1, BAG5, CDC23, ZNF879, CUL1, FBXO38, ZW10, GTF2E1,
KDM1A, RBBP4P2, LARS1, NCOA4, VPS26AP1, RP11-762I7.5, XRCC6P2, NONO, RP11-278C7.1, AL022067.1, ANKFN1, NPM1P9, TAGLN2P1, DOCK1, TRIM60P14, ST13P5, OSGEPL1, MTIF2, RHOQP1, GLRX3P2, AQR, ZNF146, RP11-744K17.8, RGPD4, MED23,
PHKA1P1, VDAC1P11, LDHBP2, NPM1P31, AC092835.2, DHX40, RP11-534L20.4, ST13P11, RBMX, HBS1L, PSME3IP1, SYNJ2BP-COX16, RP11-407P15.1, COPB1, FAR2, RP1-37E16.12, KIF4B, RPS7P15, MNAT1, VIRMA, ARMC1, FANCM, ATP5MC2P1, AP000866.1, GAPDHP24,
EEF1A1P16, RBMXP4, DYNLT5, RPL7P24, AC073063.10, PKD1L3, LYPLA1P3, ATP5MC2P4, RP11-26H16.1, COPB2, IFT88, RP11-382J24.2, AC125232.1, RPL7P22, CFL1P6, POU5F1P5, ST13P10, SNX6P1, EML1, CSNK2A1, AAGAB, CLIC1P1, FANCB, RP11-293I14.2, ZNF627,
RPS15AP12, SDHAP3, AC022182.2, FDPSP1, HDAC8, DESI2, YWHAZP5, ATP5F1AP3, RP13-926M18.1, RP11-700P18.1, RP11-759L5.2, NDUFAF4P2, GYG1P3, TUBBP6, SUCLA2P1, RP11-144O23.8, RP11-435F17.1, RP11-312J18.5, OSTCP2, MRPL30P1, AC009263.2, H2AZP3, SAMD15, POLH, RPS3AP25,
GAPDHP2, RNF14, TRUB1, RP11-90E9.1, TMSB4Y, AP1B1P1, CCT8, HNRNPA1P39, RALBP1, PLD1, RPL29P2, RP11-522B15.6, AASDH, HSPA8P7, MAT2B, SPTLC1, C2orf42, PPWD1, ZNF443, RP11-84C10.1, MAGOH3P, LRRC37A6P, RPL21P134, RP11-405A12.1, FABP5P2,
RP3-455H14.1, RP5-961K14.1, ZNF816, KLHL4, THOC5, PAFAH1B2, COPS4, SMARCE1, TMX2P1, RP1-309K20.6, ACSBG2, EPRS1, RP11-778D9.4, RP11-42O15.2, ERHP1, RP11-400K9.2, HNRNPA1P58, RPL17P43, EIF4EP5, HNRNPA1P7, AC006116.27, RP11-142C4.4, RPL5P24, ADGRF5P1, PSMD12P1
